Organism: Mus musculus
Source: Rat Genome Database disease ontology annotations
Evidence codes: IAGP association of genotype and phenotype; ISO sequence orthology

Genes annotated directly (4):
- Cnksr1 (connector enhancer of kinase suppressor of Ras 1): ISO from ClinVar PMID:25741868
- Slc4a7 (solute carrier family 4, sodium bicarbonate cotransporter, member 7): IAGP from MouseDO
- Pdzd7 (PDZ domain containing 7): ISO from CTD; ISO from OMIM; ISO from ClinVar PMID:20440071
- Adgrv1 (adhesion G protein-coupled receptor V1): IAGP from MouseDO; ISO from CTD; ISO from OMIM; 1 more

Disease: Usher syndrome type 2C
An Usher syndrome type 2 that has material basis in homozygous or compound heterozygous mutation in the ADGRV1 gene on chromosome 5q14.
Identifier: DOID:0110839
Synonyms: USH2C; Usher syndrome IIC; Usher Syndrome, Type IIC
Parent terms: is a digenic disease; is a Usher syndrome type 2
